Set: PMC7870953-41540 2021 169 MOESM9 ESM.xlsx-SALL2 Targets-Target Gene SALL2
Species: Homo sapiens
Database: Enrichr library Rummagene transcription factors
Study: PMC7870953
Set type: gene sets mined from supplementary tables of open-access papers
Resource: https://rummagene.com/

Genes (248):
ABCA3, ABCC3, ABHD4, ABI2, ADCY8, ADD1, ADGRB1, ALG3, AMER2, ANK2, ANXA4, APBB1, AQP4, ARL14, ARL8A, ARMCX1, ASPNAT, ASTN1, ATP1A2, B3GNT3, BAALC, BACE1, BACE2, BEND5, BEX1,
BEX2, BEX3, BIRC3, BMERB1, BRD3OS, BRINP2, C1QL2, CADM2, CADM3, CAND2, CASKIN1, CBLC, CCAR2, CDH2, CDH20, CDK14, CEACAM1, CEACAM5, CEACAM6, CEACAM7, CERS1, CHMP4C, CLIC1, CNGA3, CNR1,
CNTN2, CPE, CPEB1, CRMP1, CRTC1, CRYBG2, CSPG5, CTNND2, CXXC4, CYP46A1, DAAM2, DCLK1, DIPK1B, DISP3, DLG4, DNAJB5, DNAJC18, DNAL1, DPP10, DPYSL3, DSCAML1, DTX3, EFNB3, ELMOD1, ENDOU,
EPN2, ERBB4, ERP44, FAM229B, FBXW11, FHL2, FXR2, GABRG1, GAREM2, GET1, GFAP, GFUS, GNL1, GPC5, GPR12, GPR157, GPR173, GPSM1, GRIA1, GRIA2, GRID2, GRIK4, GRIK5, GRM3, GSG1L,
HEBP2, HPCAL4, HSDL1, HTATIP2, IGDCC3, IL1R2, IPO13, ITM2A, JPH4, KCNH3, KCNIP3, KCNMB4, KCNN1, KCTD2, KDELR2, KDELR3, KIF1A, KIF5A, KIRREL2, LAD1, LAMA3, LCN2, LDLR, LIX1, LLGL1,
LRIG1, LRRC3B, LRRC4C, LRRN1, LRRN3, LTBR, MAGI2, MAP1A, MAP2K3, MAPK8IP1, MAPT, MARCHF11, MOBP, MOCOS, MORN4, MPDZ, MPP2, MRFAP1, MRFAP1L1, MVB12B, MYL6B, NACAD, NAP1L3, NES, NIPAL1,
NLGN2, NRCAM, OAZ2, PACSIN1, PALM, PCDH10, PCYT1B, PEA15, PEG10, PFN2, PI4K2B, PIANP, PJA1, PLEK2, PLP2, PMM2, PNMA1, PNMA2, PNMA8A, POLR1D, PRAF2, PSG1, PSG3, PSG4, PSG6,
PSG7, PSG8, PSG9, PTPRA, PTPRT, RAB39B, RAB6B, RADIL, RASSF2, RASSF6, RGL1, RGS8, RIMKLB, RND2, RNF149, RNF180, RNF187, SAA1, SAA2, SBK1, SCN1A, SCN4B, SERINC2, SEZ6L, SLC25A10,
SLC29A4, SLC30A7, SLC32A1, SLC35C1, SLC35D1, SLITRK3, SMAGP, SMARCD3, SNAP25, SNRPN, SNURF, SPARCL1, SPTBN4, SQOR, STAP2, STK38, STOX1, STUM, TAF9B, TBC1D8B, TCEAL3, TCEAL5, TFB1M, TLCD5, TLNRD1,
TM6SF1, TMEM108, TMEM170B, TMEM214, TMEM255A, TNFRSF10A, TNFRSF10B, TNFRSF10C, TNFRSF10D, TRO, TRPC1, TSPO, TTLL1, TTYH2, TUBA1A, TUBG2, ULK2, USP11, VASH1, VASP, YPEL4, ZDHHC22, ZNF853
